# Monocyte, Bone marrow

Organism: Homo sapiens
Source: CellMarker 2.0
Tissue: Bone marrow
Condition: normal

Marker genes (22):
- CCR2 (C-C motif chemokine receptor 2): experiment (PMID 32849606)
- CD14 (CD14 molecule): experiment (PMID 16635794, 25369328, 25852821, 30804327, 32325141, 32814027, 33242413, 34108966)
- CD163 (CD163 molecule): experiment (PMID 32849606)
- CD34 (CD34 molecule): experiment (PMID 32325141)
- CD68 (CD68 molecule): experiment (PMID 32325141)
- CSF3R (colony stimulating factor 3 receptor): experiment (PMID 32325141)
- CST3 (cystatin C): experiment (PMID 35260165)
- CTSS (cathepsin S): experiment (PMID 35260165)
- FCGR1A (Fc gamma receptor Ia): reported as CD64; experiment (PMID 32849606)
- FCGR3A (Fc gamma receptor IIIa): reported as CD16; experiment (PMID 25369328, 25852821, 34108966, 35260165)
- FCN1 (ficolin 1): experiment (PMID 34845188)
- FGD2 (FYVE, RhoGEF and PH domain containing 2): experiment (PMID 34845188)
- HLA-DR: experiment (PMID 32849606)
- ITGAM (integrin subunit alpha M): experiment (PMID 32325141)
- ITGAX (integrin subunit alpha X): experiment (PMID 30804327)
- LST1 (leukocyte specific transcript 1): experiment (PMID 35260165)
- MS4A7 (membrane spanning 4-domains A7): experiment (PMID 34108966)
- PECAM1 (platelet and endothelial cell adhesion molecule 1): reported as CD31; experiment (PMID 12459053)
- S100A12 (S100 calcium binding protein A12): review (PMID 33846355)
- S100A8 (S100 calcium binding protein A8): experiment (PMID 32735845, 34845188)
- SECISBP2L (SECIS binding protein 2 like): reported as SLAN; experiment (PMID 32849606)
- VCAN (versican): experiment (PMID 32735845, 34845188)

Cell Ontology: CL:0000576
Papers: Systematic analysis of reportedly distinct populations of multipotent bone marrow-derived stem cells reveals a lack of distinction. Tissue engineering 2002 (PMID 12459053) | Direct comparison of umbilical cord blood versus bone marrow-derived endothelial precursor cells in mediating neovascularization in response to vascular ischemia. Biology of blood and marrow transplantation : journal of the American Society for Blood and Marrow Transplantation 2006 (PMID 16635794) | Characterization of the CD14++CD16+ monocyte population in human bone marrow. PloS one 2014 (PMID 25369328) | Clinical significance of monocyte heterogeneity. Clinical and translational medicine 2015 (PMID 25852821) | The classical NLRP3 inflammasome controls FADD unconventional secretion through microvesicle shedding. Cell death & disease 2019 (PMID 30804327) | Defective Sec61α1 underlies a novel cause of autosomal dominant severe congenital neutropenia. The Journal of allergy and clinical immunology 2020 (PMID 32325141) | Differential IRF8 Transcription Factor Requirement Defines Two Pathways of Dendritic Cell Development in Humans. Immunity 2020 (PMID 32735845) | Coexpression of CD71 and CD117 Identifies an Early Unipotent Neutrophil Progenitor Population in Human Bone Marrow. Immunity 2020 (PMID 32814027)
